GO term: CCA tRNA nucleotidyltransferase activity
Species: Xenopus laevis
Database: Gene Ontology annotations
Description: Catalysis of the reaction: a tRNA precursor + ATP + 2 CTP = a tRNA with a 3' CCA end + 3 diphosphate.
Identifier: GO:0004810
Parent terms: is a cytidylyltransferase activity; is a catalytic activity, acting on a tRNA
Aspect: molecular function
Evidence codes: IEA electronic annotation

Genes annotated directly (1):
- trnt1.L (tRNA nucleotidyl transferase, CCA-adding, 1 L homeolog): enables, IEA
